# nitrate reductase activity

Organism: Escherichia coli K-12
Source: Gene Ontology annotations
Aspect: molecular function
Evidence codes: EXP inferred from experiment; IBA biological aspect of ancestor; IDA direct assay; IEA electronic annotation; IGI genetic interaction; IMP mutant phenotype

Catalysis of the reaction: nitrite + acceptor = nitrate + reduced acceptor.

Genes annotated directly (7):
- narI (nitrate reductase A subunit gamma): enables, IDA PMID:4151408; EXP PMID:6330027; IMP PMID:7047497; IEA; 1 more
- narZ (nitrate reductase Z subunit alpha): enables, IDA PMID:2139607; IEA
- narG (nitrate reductase A subunit alpha): enables, IDA PMID:4151408; EXP PMID:6330027; IMP PMID:7047497; IEA
- napA (periplasmic nitrate reductase subunit NapA): enables, IDA PMID:10234835; IGI with narG PMID:11844760; IDA PMID:8830238; IEA; 1 more
- narH (nitrate reductase A subunit beta): enables, IMP PMID:7047497; IEA; IBA
- narY (nitrate reductase Z subunit beta): enables, IDA PMID:2139607; IEA; IBA
- narV (nitrate reductase Z subunit gamma): enables, IDA PMID:3311749; IEA; IBA

Complexes and other annotated entities (2):
- Nitrate reductase A complex: enables, IDA PMID:25976528
- Nitrate reductase Z complex: enables, IDA PMID:2139607

Identifier: GO:0008940
Parent terms: is a oxidoreductase activity, acting on other nitrogenous compounds as donors
Child terms with annotated genes: nitrate reductase (cytochrome) activity (1); nitrate reductase (quinone) activity (6)
